# GOBP_PROTEIN_INSERTION_INTO_MEMBRANE

Organism: Mus musculus
Source: MSigDB 2026.2.Mm, GO biological process

protein insertion into membrane

Members (56):
Mtx1, Emc1, Grin3b, Rtp2, Mtx3, Emc10, Emc9, Mmgt2, Bcs1l, Reep1, Tomm70a, Rab5if, Emc6, Tram1l1, Maip1, Tomm22, Caml, Moap1, Emc8, Mtx2, Emc4, Samm50, Emc7, Get3, Pick1,
Cox18, Bid, Rtp1, Rtp3, Syt1, Wnk1, Tmem147, Rtp4, Emc2, Nomo1, Ubl4a, Oxa1l, Tmco1, Emc3, Tram2, Tram1, Mal, Sec61a1, Ccdc47, Tmem126a, Tomm40, Get1, Bax, Mtch2, Bag6,
Mmgt1, Ncln, Get4, Mtch1, Sgta, Wdr83os

Exact source: GO:0051205
